Organism: Homo sapiens
Source: ChEA3 tissue library, hematopoietic
Content: genes co-expressed with the factor in samples of this tissue

Co-expressed genes (300):
ABC8-43014700C16.1, CDCA4P1, AC084219.2, RPSAP32, UBE2V1P10, INMT-MINDY4, RP11-91K8.2, OR6C71P, KNL1, SAP18P3, ALG1L7P, SPRTN, FAM86B3P, TRIM17, ZNF853, HESX1, OSBPL9, KBTBD4, RP11-175P19.2, LRRCC1, RFC4, TRIM68, ATG4C, RPL7P25, FASTKD1,
SMC1A, RASA4DP, ZNF850, FAM219A, ZNF658B, CTD-2350C19.5, ZNF236, RPSAP60, ZNF835, ZHX1, SPDL1, TOP1P1, MIEF1, CUL4B, RPL21P123, EEF1A1P13, PMS2, SNRNP40, RP11-925D8.1, ADGRA3, RP11-313M3.1, BBS9, DCAF13, ADAT2, RPSAP6,
GLOD4, IFITM8P, SLC25A5P6, RP11-406H23.5, PPIAP27, HMGB1P17, TPD52, SLC16A1, OR6D1P, RP11-730B22.1, ANKRD13C-DT, JADE1, CTB-147C22.3, RP11-758G22.2, KLF4P1, ZNF286A, PHETA2, CTD-2501B8.5, NFIA, AC016716.1, FANCE, TRIM5, MTND1P32, ARHGEF39, RP11-478C6.5,
TEX261, NOLC1, PSMC1P10, GIMAP1, CENPA, RPSAP43, RIF1, USP45, ZKSCAN2, E2F8, HNRNPCL2, CDKN3, PRKAB1, MS4A15, ZWILCH, RP11-73B8.2, PIK3R4, TARS2, RP11-136G2.1, AC010878.3, PURA, RPL7P9, TFAMP1, VBP1, ZNF518A,
FBXO28, HIVEP1, TOMM20L, SLC43A3, ABC13-48559800H2.2, ZSCAN21, EEF1E1-BLOC1S5, DSN1, ANKRD36BP2, RP11-927P21.8, RP11-302F12.1, RPRD2, TTC12, ZNF678, AC098828.3, HNRNPA1P10, TRMT11, RP11-118D22.3, H2AC10P, TLE1P1, TLCD5, RP11-689J19.1, RP11-801G16.2, NGRN, PRKACB,
SNX13, ANKAR, HNRNPR, RP11-599J14.2, FEN1P1, PHGDH, LARP7P2, MED20, CCDC18, RPSAP52, WDR75, RP11-18B3.3, GRK6P1, AC067945.3, HTR3E, MTX3, TAF1B, ANKRD20A4P, RP13-1056D16.2, RP11-641C17.1, DDX18, ATP13A4, TAL1, PRCD, TFF2,
PSMC1P2, OR4D7P, ZNF791, DPPA5P2, RNMT, ZNF3, EAPP, GJB7, OR4F7P, CTC-360J11.4, ABHD16B, PHKA1, RPS4XP14, ZRANB3, RSPH3, GRID1, PGAP1, CPSF3, PRP4K, PHB1P7, SMIM11B, SNX16, HNRNPA3P9, HMGB3P8, RPL7P36,
GCKR, RP11-53I6.1, GSG1L, SVIP, DEPDC1, RPP21, KLRG2, SPIN2B, MAD2L1, NOL8, ACOX1, MYH10, AC140076.1, DYDC2, SCOC, STMN1, SOD1, ZNF451, NUP37, RP11-159H10.4, MRPS14, CTB-2L9.1, CCDC34, HPDL, BRICD5,
EPCAM, TCERG1, MEIOB, CENPI, ZCCHC8, FRMD6, AHI1, PMCH, RPL31P3, MBD3L1, OR6K1P, RP5-1100H13.3, GAD1, ZNF807P, RP11-244N20.7, RPAIN, OR13D3P, PABPC1P1, DDX52, RP11-726G1.1, MTND1P22, EEF1B2P6, TTLL4, TYR, CAPRIN2,
NPM1, RPL9P30, HTR2A, UBA3, NPM1P32, AP000436.4, EIF1AD, PSMD10, APOO, STMN4, ASH1L, HMGB3P11, CDIP1, RPL3P6, CDH1, AL022067.1, ACADM, BCS1L, ERI2, GPRASP1, OR7E162P, TMOD1, IQCH, SYT10, RP11-102D18.1,
ACAA2, RP11-472B18.1, UBE2Q2P2, RPL23AP16, BOLA1, RPS4XP3, RP11-678D18.1, FANCD2, CFL1P5, NT5DC3, ACTG1P22, RIC8B, RP11-272L13.2, RP11-96L14.8, ZGRF1, MTCO1P20, TPI1P1, TRAV8-5, RPS3P6, TPI1, DNAJC3, RPS6P21, OVOS2P, NCAPH, TMEM80,
KCNK1, RPL32P31, DNAJC11, CENPL, CTA-440B3.1, RPA1, SDAD1P2, RP11-90H3.1, ZNF655, C3orf49, MPHOSPH10, RP11-137L10.5, DPY19L1, CDK5, IGFL3, ATP5IF1, AL358113.1, CNOT7, RP11-57G10.1, HMGB3P1, TIFA, MUL1, RP11-188I24.1, TEX30, KATNBL1

Transcription factor: ZNF730 (zinc finger protein 730)
